spiral ligament degeneration
Mus musculus, Mouse Genome Informatics, Mammalian Phenotype annotations of single-gene genotypes

degeneration or loss of the thickened periosteal lining of the bony cochlea that forms the outer wall of the cochlear duct to which the basal lamina attaches

Identifier: MP:0004864
Parent terms: is a cochlear degeneration; is a abnormal spiral ligament morphology

Genes whose perturbation gives this phenotype (4):
- Hgf (hepatocyte growth factor): Hgf<tm1Tbf>/Hgf<tm1Tbf> PMID:32152201
- Idua (iduronidase, alpha-L): Idua<tm1Efn>/Idua<tm1Efn> PMID:17101178
- Mpv17 (MpV17 mitochondrial inner membrane protein): Mpv17/Mpv17
- Thrb (thyroid hormone receptor beta): Thrb<tm4Few>/Thrb<tm4Few> PMID:12925699
